Organism: Mus musculus
Source: Gene Ontology annotations
Aspect: biological process
Evidence codes: IBA biological aspect of ancestor; IDA direct assay; IEA electronic annotation; IGI genetic interaction; IMP mutant phenotype; ISO sequence orthology

Genes annotated directly (12):
- Ankrd26 (ankyrin repeat domain 26): acts upstream of or within, IMP (negatively regulates organ growth) PMID:18162531
- Cga (glycoprotein hormones, alpha subunit): acts upstream of or within, IMP (negatively regulates organ growth) PMID:12114718
- Fxn (frataxin): acts upstream of or within, IMP (negatively regulates organ growth) PMID:9405681
- Men1 (multiple endocrine neoplasia 1): acts upstream of or within, IDA (negatively regulates organ growth) PMID:17975067
- Pten (phosphatase and tensin homolog): involved in, IMP PMID:19208814
- Ptk2 (PTK2 protein tyrosine kinase 2): acts upstream of or within, IGI with Agt (negatively regulates organ growth) PMID:16374517
- Slc6a4 (solute carrier family 6 (neurotransmitter transporter, serotonin), member 4): involved in, IMP PMID:19208814
- Stk3 (serine/threonine kinase 3): acts upstream of or within, IGI with Stk4 (negatively regulates organ growth) PMID:20080598 | involved in, IEA
- Stk4 (serine/threonine kinase 4): acts upstream of or within, IGI with Stk3 (negatively regulates organ growth) PMID:20080598 | involved in, IEA
- Tcf7l2 (transcription factor 7 like 2, T cell specific, HMG box): acts upstream of or within, IMP (negatively regulates organ growth) PMID:17919533
- Wwc1 (WW, C2 and coiled-coil domain containing 1): involved in, IBA; IEA; ISO
- Wwc2 (WW, C2 and coiled-coil domain containing 2): involved in, IBA; IEA; ISO

Further genes annotated to more specific terms (34):
Kcnk2, Yy1, Mir1a-1, Hdac2, Zfp418, Sav1, Foxp1, Rbp4, Cxadr, Mapk11, Jarid2, Ppara, Tomm70a, Vgll4, Akap1, Nog, Pak1, Gja1, Mir1a-2, Apc, Rbm10, Rgs2, Trp73, Ctdp1, Pi16,
Cav3, Dspp, G6pdx, G6pd2, Rgs4, Gsk3a, Tbx5, Tgfbr2, Cited2

GO term: negative regulation of organ growth
Any process that stops, prevents, or reduces the frequency, rate or extent of growth of an organ of an organism.
Identifier: GO:0046621
Parent terms: is a regulation of organ growth; is a negative regulation of developmental growth; is a negative regulation of multicellular organismal process
Regulates: negatively regulates organ growth
Child terms with annotated genes: negative regulation of heart growth (34); negative regulation of growth plate cartilage chondrocyte proliferation (1)
